PD144626
Homo sapiens, Probes & Drugs

Targets (6):
- BAZ2A (bromodomain adjacent to zinc finger domain 2A): biochemical pActivity 5.0
- BRD2 (bromodomain containing 2): biochemical pActivity 6.8
- BRD3 (bromodomain containing 3): biochemical pActivity 6.54
- BRD4 (bromodomain containing 4): biochemical pActivity 7.01; cellular pActivity 6.82
- BRDT (bromodomain testis associated): biochemical pActivity 6.31
- TRIM24 (tripartite motif containing 24): biochemical pActivity 5.0
